# glycine:2-oxoglutarate aminotransferase activity (GO:0047958)

Organism: Homo sapiens
Source: miEAA, GO Annotations indirect mature

microRNAs (2):
hsa-miR-103a-3p, hsa-miR-16-5p
